# ASCL1 (achaete-scute family bHLH transcription factor 1)

Organism: Homo sapiens
Source: ChEA3 tissue library, brain
Content: genes co-expressed with the factor in samples of this tissue

Co-expressed genes (300):
RPS11P1, GADD45G, CIMIP1, INSM1, TFAP2B, TLX3, DLL1, SHOX2, RGS16, HES6, TRBV7-2, TRBV6-1, HBD, PTH, RP11-483E23.3, RP11-139G7.1, CDKN1C, TRAV12-3, RP11-237P21.1, TRBV4-1, TRBV6-5, TRBV4-2, OLIG3, TRBV6-2, LZTS1,
HEPACAM2, TRBV24-1, ID2, RP11-77P16.3, TRBV7-6, RP11-1267H10.4, TRBV23-1, IGHV3-41, TRAV20, LPAR4, MARCKSL1, CH17-184J24.2, RP11-147B8.4, HMHB1, TRAV1-1, TRBV2, TRBV5-1, RPL9P15, OR51G2, H3-3A, RP11-529J17.5, TRAJ43, IGKV2-29, TRBV3-1, OR5D3,
TRBV12-1, OR5M14P, TRBJ1-5, AC233755.2, TRBV7-7, CYP4F10P, TRBJ2-3, KRT8P5, TRBV9, IPPKP1, TRBV6-6, PRTN3, GNG5, TUBB4AP1, TRAJ26, RP11-500M10.1, IGKV1D-12, AC104306.4, TRBJ1-6, CH17-60O17.1, OR10G2, RP11-147B8.2, SLC25A1P4, DLL3, FAM8A5P,
MRPL57P7, TRAJ53, HOXB2, SUMO2P5, RP11-841C19.4, AL353997.11, TRAJ57, GPM6BP1, GPM6BP2, CLDN5, TRAV22, RP11-18O11.2, RP11-1281K21.9, RPL39P28, MED13P1, TUBB4BP4, GRPEL2P3, GTF2IP22, AC112220.2, RP11-393M18.5, MRPS31P1, POU3F2, IGHV2OR16-5, RP11-23A22.1, CDRT15P2,
RP11-48L13.1, RP11-686D22.2, OR4K4P, BPY2, BPY2B, BPY2C, OR7E90P, RP1-276J11.3, OR51H2P, FAM166AP2, CDY20P, OR4K17, CTD-2351A8.1, TRAJ49, RPL18AP17, RP11-448N3.1, IGHV1OR15-9, OR4C46, MTCYBP12, IGKV2D-14, SLC20A1P2, RP11-382N13.6, PHKBP2, IGHVII-26-2, AC002523.1,
MTCYBP31, RP11-384D10.1, IGKV2OR2-10, RP11-241N4.2, IGKV1D-35, WBP1LP5, OR6N1, IGHV3-75, GS1-69O6.1, RP11-404F10.5, RP11-173M1.3, RP4-576H24.5, RP4-775C13.3, AC012075.1, OR2AS2P, RP4-810F7.1, MAGEB6B, TRBV19, OR4Q2, NIP7P1, CTD-2564P9.3, RP11-710N8.3, IGLVIV-66-1, IGLV3-16, S100A7P3,
AARS1P1, OR51A2, RP11-552J9.11, AC008984.7, RP11-1081L13.5, RP11-499P1.1, AC006133.7, IGLV3-26, IGHV3-52, RP11-127H13.1, RP11-643N23.1, IGHV8-51-1, SLC20A1P3, OR9G9, AC171558.2, OR4A9P, MTCYBP20, OR1S1, OR4K13, WBP1LP11, AC092601.1, IGKV1-32, RPS28P8, OR4A21P, OR5L2,
RP11-432M8.15, RP11-812E19.5, LL22NC03-23C6.12, KLF3P2, OR4K14, OR4R2P, CD1B, OR6U2P, IGKV2D-10, IGLV3-7, IGKV3D-34, OR4A42P, IGKV1-22, CHEK2P3, LL22NC03-24A12.8, OR4D8P, DUSP21, OR5D15P, NDUFB4P9, IGKV2-23, CTD-2358C21.2, RPL36P1, CDY8P, OR10R2, RP11-25D10.1,
IGLVI-68, RP11-561G1.3, XXBAC-BPG16N22.5, OR10G5P, AC073465.2, GS1-466O4.2, OR4A2P, RP11-228O6.2, AC008984.5, RP11-419N10.6, SLC9B1P1, RP5-862K6.4, RP11-944L7.6, RP11-480G3.1, RP11-960H2.1, RP1-81D8.6, IGHVII-22-1, IGKV3D-25, RP11-769N21.2, IGLVI-20, RPL36P20, IGHVII-15-1, RP11-700E23.3, MTND6P1, IGKV2-14,
RP11-285A15.1, OR6K4P, FTLP8, SLC2AXP1, RP11-656A10.1, CH507-236L23.4, IGHVII-62-1, RP11-280K24.6, OR5M7P, RP11-468N14.1, IGHV3OR16-8, AC005626.3, AC006366.3, RP11-323K10.1, OR5L1, RP11-483E23.7, FTLP18, TRAV5, PPBPP1, IGHV1OR15-1, RP11-294C11.4, RP11-812E19.12, AC092580.2, IGHV3-29, RP11-428G5.4,
IGKV1-37, RP1-20N18.4, IGHV3-60, LL22NC03-48A11.14, OR4A41P, IGKV2-40, RP11-822P1.1, AC009969.1, RP11-313I2.6, OFD1P13Y, IGHV3-54, CH17-223I5.1, TRAPPC2P9, RP11-962G15.2, RP11-286H14.2, OR5AR1, RP11-370P15.1, MTND4LP21, RPP40P2, XXBAC-BPG299F13.15, MTCYBP8, IGLV3-32, CTD-3073N11.7, RP11-134N8.2, RP11-507A3.1,
BNIP3P2, KRTAP3-4P, RP11-432M8.14, IGLC4, IGHV3OR16-11, ZNF861P, RP11-575N15.1, IGLJ5, IGHV3OR16-16, OR6N2, CDY2B, OR5A2, RP11-118E9.1, RP11-170L3.6, RP4-813F11.3, KRTAP23-1, IGKV1OR2-11, IGKV1OR2-9, IGHV1-12, CH17-60O17.4, OR10P1, RP1-197O17.3, RP11-630H24.3, CDY11P, OR11K2P
